Phenotype: embryonic esophagus
Species: Drosophila melanogaster
Database: FlyBase phenotype annotations (phenotypic class, or the anatomical structure affected)
Description: Esophagus of the embryo. It invaginates to form part of the proventriculus.
Identifier: FBbt:00005612
Parent terms: is a esophagus; part of embryonic foregut

Genes whose perturbation gives this phenotype (1):
- zip (zipper): zip<4> (embryonic stage 17) PMID:20553709; zip<2> (embryonic stage 17) PMID:20553709; zip<3> (embryonic stage 17) PMID:20553709
